# Lipid kinases (LK)

Organism: Drosophila melanogaster
Source: FlyBase gene groups

Ceramide kinases (CERK) (2):
Cerk, Mulk

Diacylglycerol kinases (DGK) (6):
Dgkepsilon, Dgk, Mulk, rdgA, CG34384, CG31140

Sphingosine kinases (SK) (2):
Sk1, Sk2

Phosphatidylinositol kinases (PI-K) (10):
fab1, fwd, Pi3K59F, Pi3K68D, Pi3K92E, Pi4KIIalpha, Pi4KIIIalpha, PIP4K, PIP5K59B, sktl

Identifier: FBgg0000639
Parent terms: subgroup of Kinases (KIN)
Child terms with annotated genes: Ceramide kinases (CERK) (2); Diacylglycerol kinases (DGK) (6); Sphingosine kinases (SK) (2); Phosphatidylinositol kinases (PI-K) (10)
